3,3'-diindolylmethane
Homo sapiens, Harmonizome dataset CTD Gene-Chemical Interactions

An indole that has formula C17H14N2. (Chemical Entities of Biological Interest Ontology, CHEBI_50182)

Link: http://ctdbase.org/detail.go?type=chem&acc=C016392
Set type: chemical
Association: gene-chemical associations by manual literature curation
Measurement: association by literature curation

Genes (43):
MAPK1, NCOA2, BAD, BAX, CYP1A2, AIF1, CDH11, BCL2, CYP3A4, IFNG, MAPK3, CDK6, BIRC5, IL6, NFE2L2, MYC, CDKN1B, CDKN1A, CYP1A1, RELA, PTGS2, ERBB2, DDIT3, CD69, CDKN2D,
CCND1, HDAC2, CHUK, BCL2L1, IL2, ARNT, TP53, CCND3, AHR, ESR2, TNF, CDK4, CASP3, PARP1, CDK2, GSK3B, ESR1, XIAP
